Disease: polycystic liver disease 1
Species: Xenopus tropicalis
Database: Alliance of Genome Resources disease annotations
Description: A polycystic disease characterized by the presence of multiple liver cysts of biliary epithelial origin that has material basis in heterozygous mutation in the PRKCSH gene on chromosome 19p13.
Identifier: DOID:0060980
Synonyms: Isolated autosomal dominant polycystic liver disease; Isolated polycystic liver disease; PCLD1; polycystic liver disease 1 with or without kidney cysts; PRKCSH-RELATED CONDITION
Parent terms: is a polycystic liver disease
Evidence codes: IEA electronic annotation

Associated genes (3):
- hdac6 (histone deacetylase 6): marker via orthology, IEA based on HDAC6 (Hsa), Hdac6 (Rno) | implicated via orthology, IEA based on Hdac6 (Rno)
- lrp5 (LDL receptor related protein 5): implicated via orthology, IEA based on LRP5 (Hsa), Lrp5 (Rno)
- prkcsh (PRKCSH beta subunit of glucosidase II): implicated via orthology, IEA based on PRKCSH (Hsa)
